GO Molecular Function Annotations 2023
Organism: Homo sapiens
Source: Harmonizome
curated annotations of genes with molecular functions

phosphatidylethanolamine N-methyltransferase activity: MUC1
  Catalysis of the reaction: S-adenosyl-L-methionine + phosphatidylethanolamine = S-adenosyl-L-homocysteine + H(+) + phosphatidyl-N-methylethanolamine. (Gene Ontology, GO_0004608)
phosphoenolpyruvate carboxykinase activity: PCK1, PCK2
  Catalysis of the reaction: source of phosphate + oxaloacetate = phosphoenolpyruvate + CO2 + other reaction products. (Gene Ontology, GO_0004611)
trimethylamine monooxygenase activity: FMO1
  Catalysis of the reaction: N,N,N-trimethylamine + NADPH + H+ + O2 = N,N,N-trimethylamine N-oxide + NADP+ + H2O. (Gene Ontology, GO_0034899)
xylosylprotein 4-beta-galactosyltransferase activity: B4GALT7
  Catalysis of the reaction: UDP-galactose + O-beta-D-xylosylprotein = UDP + 4-beta-D-galactosyl-O-beta-D-xylosylprotein. (Gene Ontology, GO_0046525)
RISC complex binding: DHX9, SND1, XPO5
N-acylneuraminate-9-phosphate synthase activity: NANS
  Catalysis of the reaction: H2O + phosphoenolpyruvate + N-acyl-D-mannosamine 6-phosphate = phosphate + N-acylneuraminate 9-phosphate. (Gene Ontology, GO_0047444)
(S)-citramalyl-CoA lyase activity: CLYBL
histamine N-methyltransferase activity: HNMT
  Catalysis of the reaction: S-adenosyl-L-methionine(1+) + histamine = N(tau)-methylhistamine + S-adenosyl-L-homocysteine + H(+). (Gene Ontology, GO_0046539)
lysophosphatidic acid receptor activity: LPAR1, LPAR4, LPAR6
  Combining with the phospholipid derivative lysophosphatidic acid, and transmitting the signal across the membrane by activating an associated G-protein. (Gene Ontology, GO_0070915)
phosphatidylinositol deacylase activity: PGAP1
creatine:sodium symporter activity: SLC6A8
  Catalysis of the transfer of a solute or solutes from one side of a membrane to the other according to the reaction: creatine(out) + Na+(out) = creatine(in) + Na+(in). (Gene Ontology, GO_0005309)
neolactotetraosylceramide alpha-2,3-sialyltransferase activity: ST3GAL4, ST3GAL5
  Catalysis of the reaction: CMP-N-acetylneuraminate + beta-D-galactosyl-1,4-N-acetyl-beta-D-glucosaminyl-1,3-beta-D-galactosyl-1,4-beta-D-glucosylceramide = CMP + alpha-N-acetylneuraminyl-2,3-beta-D-galactosyl-1,4-N-acetyl-beta-D-glucosaminyl-1,3-beta-D-galactosyl-1,4-D-glucosylceramide. (Gene Ontology, GO_0004513)
tubulin N-acetyltransferase activity: ATAT1
  Catalysis of the reaction: acetyl-CoA + (alpha-tubulin) L-lysine = CoA + (alpha-tubulin) N6-acetyl-L-lysine. (Gene Ontology, GO_0019799)
deoxyribonucleoside 5'-monophosphate N-glycosidase activity: DNPH1
  Catalysis of the reaction: a deoxyribonucleoside 5'-monophosphate + H2O = deoxyribose 5-monophosphate + a purine or pyrimidine base. (Gene Ontology, GO_0070694)
nucleoside phosphotransferase activity: NT5C2
  Catalysis of the reaction: a nucleotide + a 2'-deoxynucleoside = a nucleoside + a 2'-deoxynucleoside 5'-monophosphate. (Gene Ontology, GO_0050146)
apolipoprotein A-I receptor binding: ABCA12, APOA1, CDC42, NR1H2
  Interacting selectively and non-covalently with an apolipoprotein A-I receptor. (Gene Ontology, GO_0034191)
ATP-dependent polynucleotide 5'-hydroxyl-kinase activity: HEXIM1, N4BP2, NOL9, PNKP
  Catalysis of the reaction: ATP + 5'-dephosphopolynucleotide = ADP + 5'-phosphopolynucleotide. The polynucleotide may be DNA or RNA. (Gene Ontology, GO_0051734)
25-hydroxycholecalciferol-23-hydroxylase activity: CYP24A1
adenylosuccinate synthase activity: ADSS1, ADSS2
  Catalysis of the reaction: L-aspartate + GTP + IMP = N(6)-(1,2-dicarboxyethyl)-AMP + GDP + 3 H(+) + phosphate. (Gene Ontology, GO_0004019)
oxytocin receptor binding: OXT
  Interacting selectively and non-covalently with an oxytocin receptor. (Gene Ontology, GO_0031855)
2-alkenal reductase (NADP+) activity: PTGR1
glucose-6-phosphate isomerase activity: GPI
  Catalysis of the reaction: D-glucose 6-phosphate = D-fructose 6-phosphate. (Gene Ontology, GO_0004347)
glucuronylgalactosylproteoglycan 4-beta-N-acetylgalactosaminyltransferase activity: CSGALNACT1
  Catalysis of the reaction: D-glucuronyl-1,3-beta-D-galactosylproteoglycan + UDP-N-acetylgalactosamine = N-acetyl-D-galactosaminyl-1,4-beta-D-glucuronyl-1,3-beta-D-galactosylproteoglycan + UDP. (Gene Ontology, GO_0047237)
N-sulfoglucosamine-3-sulfatase activity: ARSG
chlordecone reductase activity: AKR1C4
  Catalysis of the reaction: chlordecone alcohol + NADP(+) = chlordecone + H(+) + NADPH. (Gene Ontology, GO_0047743)
low-affinity glucose:sodium symporter activity: SLC5A2, SLC5A9
  Catalysis of the transfer of a solute or solutes from one side of a membrane to the other according to the reaction: glucose(out) + Na+(out) = glucose(in) + Na+(in). In low-affinity transport the transporter is able to bind the solute only if it is present at very high concentrations. (Gene Ontology, GO_0005362)
ferric-chelate reductase activity: STEAP2, STEAP3, STEAP4
  Catalysis of the reaction: 2 Fe2+ + NAD+ = 2 Fe3+ + NADH + H(+). (Gene Ontology, GO_0000293)
thromboxane A2 receptor binding: RPGRIP1, RPGRIP1L
  Interacting selectively and non-covalently with a thromboxane A2 receptor. (Gene Ontology, GO_0031870)
G protein-coupled nucleotide receptor binding: DLG4
  Interacting selectively and non-covalently with a G-protein coupled (metabotropic) nucleotide receptor. (Gene Ontology, GO_0031811)
methylenetetrahydrofolate reductase (NAD(P)H) activity: MTHFR
  Catalysis of the reaction: 5-methyltetrahydrofolate + NAD(P)+ = 5,10-methylenetetrahydrofolate + NAD(P)H + H+. (Gene Ontology, GO_0004489)
